# Trim24

Organism: Mus musculus
Source: miEAA, TransmiR Transcription factors precursor

microRNAs (5):
mmu-mir-101c, mmu-mir-6337, mmu-mir-682, mmu-mir-7002, mmu-mir-8115
